GO term: positive regulation of SCF-dependent proteasomal ubiquitin-dependent catabolic process
Species: Gallus gallus
Database: Gene Ontology annotations
Description: Any process that starts or increases the rate, frequency or extent of SCF-dependent proteasomal ubiquitin-dependent protein catabolic process, the chemical reactions and pathways resulting in the breakdown of a protein or peptide by hydrolysis of its peptide bonds, initiated by the covalent attachment of ubiquitin, with ubiquitin-protein ligation catalyzed by an SCF (Skp1/Cul1/F-box protein) complex, and mediated by the proteasome.
Identifier: GO:0062027
Parent terms: is a positive regulation of proteasomal ubiquitin-dependent protein catabolic process; is a regulation of SCF-dependent proteasomal ubiquitin-dependent protein catabolic process
Regulates: positively regulates SCF-dependent proteasomal ubiquitin-dependent protein catabolic process
Aspect: biological process
Evidence codes: IEA electronic annotation

Genes annotated directly (2):
- CCDC6 (coiled-coil domain containing 6): involved in, IEA
- MTOR (mechanistic target of rapamycin): involved in, IEA
